methylprednisolone
Homo sapiens, DSigDB

Evidence: ChEMBL activity

Targets (1):
- NFE2L2 (NFE2 like bZIP transcription factor 2): Potency 25.9 nM
